Organism: Homo sapiens
Source: GTRD 20.06 (part 3 of 3)
Method: at least one ChIP-seq meta-cluster of the factor in the promoter, -1000 to +100 bp from the transcription start site

Bound genes, continued:
RNF13, LINC00933, HECTD4, GNB1L, CAGE1, ENSG00000163156, MAGOH-DT, API5, ESYT1, ADNP, DDX31, NUBPL, STAG3, HEATR5A-DT, TSNAX-DT, ENSG00000243766, AP003419.3, CCNK, ZDHHC16, RANBP6, ZNF554, RSF1, ZNF598, DNAJC2, TMA7,
RREB1, ENSG00000260101, AP000347.2, NALT1, DDX39B, RSRP1, DHX9, BET1, MFAP3, SGF29, AC090826.2, IGF2R, TAF9, CDH22, WWP2, KIDINS220, CREB1, SELENOF, C2orf76, AC018761.2, ENSG00000230500, SUFU, ENSG00000259943, ENSG00000227790, OAZ3,
ENSG00000254732, PMS2P4, COMMD9, GAS5, PNPLA8, UEVLD, AC008738.1, PIP4P2, PRKRA, H1-2, AC069213.1, BIN1, LOC107984643, CERT1, TOMM34, SNRPB2, LINC02014, KIAA0753, KLHDC9, PELI1, ATP7A, RNFT1-DT, TMEM128, NOB1, FLOT1,
MACROH2A2, FGFR1OP2, HPS6, STIP1, HNRNPA0, MED28-DT, MIR138-1, UBE2Z, MDFI, VPS51, PPP1R7, AAGAB, ZNF354B, PPP2R5D, FUT8, CDV3, RAC1, TDRD7, FASTKD2, NMRK1, DPY19L3-DT, ZEB1, LINC01322, ENSG00000223398, MIRLET7I,
NIF3L1, NAXE, ZNF14, POLI, LTAP1, EIF1B, TIGIT, PALD1, XKR9, HNRNPD, ENSG00000255992, AC142472.1, MTARC2, AC022916.1, LOC101927572, ENSG00000280331, WARS2-AS1, RSRC1, ZWILCH, EMC9, EREG, INO80B, NSG2, METTL25B, UQCC3,
CSHL1, MIF, WNT10A, MAZ, SPC24, CYTH1, NR1H3, C6orf52, GDF15, WDR25, C16orf95-DT, EBLN3P, ENSG00000267422, ARMH1, DPH6-DT, MRPL3, PPIP5K2, GORAB-AS1, TMEM87A, VARS1, C19orf48P, AP001107.5, DUS3L, SMURF2, HIBCH,
SON, ARSG, ENSG00000267764, TNRC6C, Z93241.1, CHD8, MINDY3, SKIL, NPDC1, NR3C2, IQCC, GALNS, METTL17, AL034548.1, ENSG00000234784, ENSG00000270876, ZNF112, TTC39A, MCC, DGAT1, ILKAP, SEMA3B, AIRIM, YTHDF3, CFAP418,
HEXIM1, CCDC121, DNAAF19, TNFAIP1, PCSK5, TRIP11, TAP2, GRPEL2, SNORA73B, IRGQ, ENSG00000224467, PPT2, POC5, ZNF821, SMARCAD1, PTMS, RNF135, IER5, MIR584, METTL25, SQSTM1, ZNF280D, GAS7, GPX1, NUP62,
FBXL5, SSU72, MCM7, TUT4, CLHC1, ZNF34, RIN1, CRTC2, YAP1, ACCS, CD63-AS1, RPL36AL, IFNGR1, ZMYM4, COX7A2L, FOXA3, ERO1B, MRPL33, TJP2, FAM117A, CST6, FUS, ENSG00000254762, CEACAM1, EXOC8,
COX4I1, NABP1, MZF1, RN7SL688P, TCEANC2, ISY1-RAB43, CDKN2C, XTBD1, GHDC, ENTREP3, RN7SKP192, THADA, BHLHE40-AS1, AC092944.1, MAGEB2, TPGS1, TGDS, SNHG5, AC133550.3, ZMYND8, SNHG3, MEGF11, PSMA4, ZNF827, OXCT1,
SNRPD3, HELQ, LOC101929270, SLC2A1-DT, RNU6-9, SGO2, AFG2A, IRF2BP1, PRAME-AS, DDX60L, MED23, ANAPC15, GGA1, PCCA, REV3L, NCOR1, H2AC6, PRANCR, TRMT6, POP4, CDK1, THOC5, EZR-AS1, RBM26, HMG20A,
HMGCL, LRRC28, PEX19, CWC15, H2BC14, LCA5L, PTPRG, ULBP2, ACACA, AL358790.1, KPTN, OTULIN-DT, ZNF670, SRSF6, ZNF670-ZNF695, KLHL27, DNAAF10, AC100791.2, DYNC2I2, ZNF76, TUBA4A, ZNF543, ODAD3, ALDH3A2, PEX14,
ENSG00000174840, ZNF581, ZNF696, ENSG00000275406, CAB39L, HINFP, RPL10A, LOC102723324, NOC3L, ASCC1, ZNF764, LOC124904048, MCM4, ZNF283, LPP, GLI1, C6orf120, ZC3H7A, LRCH3, TLK2, FLNA, CDCA4, SH2B1, PPP4R3B, SPNS1,
HSPA8, REXO5, RPS26, RNVU1-21, LINC02716, PYURF, ELOVL6, CBFA2T2, NXN, YOD1, RNF220, GMPR2, TENT5C-DT, COA6, CFL1, COPS7B, ENSG00000271361, TUBB8, PLD6, IFT122, ENSG00000280987, PMS2, TNFRSF21, AC083880.1, IFT70A,
B3GALT9, XKR4-AS1, HIST1H3B, UBE2V1P4, RBBP8NL, ATF7, RFX3, TPM3P9, ENSG00000278050, EIF2S1, NCLN, AC016405.2, THUMPD1, NDUFB6, TNFRSF10B, SETD2, NIBAN2, ENSG00000164053, ESD, HNRNPA2B1, RNY1, BABAM1, TMED7-TICAM2, HAS2, DDRGK1,
AC135050.5, MUC1, COMMD5, CRYZL1, TPR, GUSBP11, NSA2, JAGN1, PPP2CB, CPVL, AL357314.1, ALDOA, ZNF282, RNF32, ECD, ENSG00000264772, HS3ST1, HAUS6, CCDC124, CLCF1, TNFRSF19, RNA5SP146, UBQLN4, SHLD1, PHTF2,
TBC1D2B, MEF2A, RXFP4, ZNF391, METTL9, ANKRD17, MRFAP1L2, SCLT1, ENSG00000254363, ZNF524, H4C3, UTP3, HNRNPH2, ENSG00000258325, AC079305.3, ENSG00000270775, WDR62, LGALS3BP, RPS19, RPS25, XPC, GRWD1, ACO2, ENSG00000260443, RINT1,
TTBK1, RFFL, HNRNPA1, SLC16A1, ELP1, SNORD25, SLC7A6OS, MDM4, ERV3-1, XRCC4, BBS1, RPAIN, FBXL19, PTP4A1, FAM174A-DT, ENSG00000226968, RCOR3, RNU6-1, AC079305.1, DNAJB4, WDR36, HECTD3, AC008897.2, PARL, MIR548AW,
SNORD46, AP5Z1, ENSG00000260572, KMT5A, MYO1C, PRRT1, SPECC1, ZDHHC3, COX11, KDM4D, SCAMP1, CUL5, ENSG00000267475, TCF12, PCM1, TRIM56, ERP29, ENSG00000237193, TXNDC12, OSBPL5, CEP290, S100A2, ISYNA1, EPM2AIP1, VIM,
B4GALT3, ZBTB6, GLOD4, FANK1, GTF2A1, GPS2, SOCS7, ENSG00000232202, ENSG00000242736, SUGT1, WTAP, KDM2A, FBXO31, ENSG00000196295, SHB, ZNF397, SLC38A1, ADCY9, SVIL, NUDT16, SLC39A13, MTHFD2L, BCAT2, ENSG00000144785, LRRC59,
MTND1P15, ZNF337-AS1, ARHGAP32, JUNB, POLR1A, AC083843.2, PDSS2, SNRPD1, ZKSCAN5, ANKFY1, USP38-DT, ATG14, MRPL1, CA11, TAX1BP1, CUL3, USP30, ARF6, DDX59, WARS2, FARSA, GTSF1, CCDC9, AP000757.2, ENSG00000223478,
CD55, HMGA1, UQCR10, FAF1, MOCS3, ARL14EPL, OTUD6B-AS1, RNA5SP448, ARF4, CACNB3, ENSG00000226944, TSC2, RNA5SP22, AIMP2, MAP3K8, APPBP2, NRAS, LOC730098, KANSL2, ENSG00000224032, LENG8-AS1, H4C2, CRLS1, MBOAT7, S100A13,
FBXO4, CEMP1, ESF1, AC004908.2, PRPSAP2, ALOX12B, TOP3B, RNU6ATAC, ZNF652-AS1, UMPS, MCFD2, TFEB, CAPS2, TRABD, ZNF624, AC087623.2, DNAJC28, PRSS27, ATP5MJ, PPP3CB, ZNF48, CTB-30L5.1, ENSG00000235042, IER2, ENSG00000238123,
KANSL3, ENSG00000259349, CDHR3, PIK3R3, ZC3HC1, RPLP0, CKLF, ATF6-DT, SYVN1, SNRPC, TMEM184A, POLM, PTRHD1, CCNP, GFI1B, GUF1, ENSG00000232065, TMEM167A, RNA5SP124, SLC2A9, DCAF12, KLC4, SOCS2, CDPF1, MCM10,
NFYC, PARPBP, MRM3, STAMBP, NUP37, SNX15, ENSG00000245750, RNASE4, SMYD3, AK2, PLCH1, POLD3, GPATCH4, H4C1, SERINC1, SRSF5, NUDT6, AQP6, MIR378D2HG, LIX1L-AS1, ACAD11, LOC101926907, TLDC2, GOLGA3, CENPK,
CYP51A1, HLA-F-AS1, ALG1, MGRN1, GPSM2, APBB2, KCTD10, RPS3A, DCTN1, ZNF614, FDPS, NSD3, ERP44, APOBEC3C, PIGL, CAPN12, SNORA50C, CCS, LRRC46, OVCA2, PSME3, THBS4, AC034102.3, ETF1, ZCCHC9,
SMARCC1, ZNF565, PFAS, FADS1, VRTN, INTS9, RNF146, MTMR4, NR4A1, GYS1, ENSG00000249572, PDCL, PLEC, NBR2, BBS4, ZBTB49, ENSG00000253445, SLC60A2-DT, SLC25A32, AC103740.2, TTC38, USP36, BCL9L, ENSG00000247570, ELP2,
RNA5SP283, MED13, ENSG00000268784, BLOC1S1, EHHADH, BOD1L1, NOTCH1, AKAP3, NME1-NME2, CSDE1, ZNHIT6, ENSG00000255517, PCSK6-AS1, SRFBP1, TPI1P2, MIR2113HG, MIR4512, CD44, ZSCAN21, SCFD1, FKBP7, AP001269.4, UQCC1, CWC27, RNA5SP152,
ACIN1, ENSG00000249345, SCAMP1-AS1, NMT1, MIR7-3HG, H4C8, LRP6, JOSD2, AXL, PATL2, ENSG00000275198, REXO4, BST2, ANKRD11, PRPF39-DT, OAZ1, RUSF1-DT, Y_RNA, ZNF561, TMEM223, DDX46, ZNF224, SRRD, ILF2, WDR41,
FDXACB1, PECR, RNU6-316P, AUNIP, PRPF31, BRWD1, PFDN6, COX15, ITGA7, JAG1, NAGK, AC005920.1, METTL2A, UXT, LOC124903031, POLR2J3-UPK3BL2, PARK7, JMJD4, FIBP, SAFB2, BDH1, AC104662.2, ENSG00000258665, CLDN14-AS1, SFXN5,
TRAF3IP2-AS1, EHD1, VAMP8, ATAD3A, FBXO36, RPP21, OGA, NDC1, PDHX, ENSG00000279901, CIRBP, CELF5, UBAC2, CCDC24, AC053503.5, MST1, ENSG00000255432, PPFIBP1, C19orf12, CRHR1, RAB30-DT, XPOTP1, RRAS, SNAI1, SNHG1,
RUVBL2, SH2D6, SUGT1P3, MIR3936HG, HGS, FOXD1, SRSF2, TGOLN2, CDC5L, SLC38A2-AS1, MAFA, RNA5SP304, SNAP23, RNU6-550P, YKT6, ENSG00000238132, ZNF646, MIR4757, UNC5B, PAFAH1B2, NME7, ATP5IF1, ENSG00000274823, YAE1, AHCYL2,
TNPO3, UBASH3B, MPZL3, DPP8, AANAT, RPL37AP9, SEH1L, FKBP8, RTN4RL2, NFIA, ZFP62, PPP4C, GSTP1, SH3BGR, ENSG00000260774, TMEM44, ENSG00000257808, ESS2, UBL3, BISPR, SP7, MYL12B, USP47, LGALS8, ZBTB11,
MNAT1, SNORD13, UTRN, METTL1, GANAB, LRRC40, NAXD, ENSG00000223768, TFRC, LINC02029, DEF8, KAT6A, MRPS14, KATNBL1, BUD31, ENSG00000272734, SFSWAP, JMY, CROCCP3, BCAN-AS2, EOGT, EIF3G, OSR2, TBC1D9, CARF,
CCM2, VIPAS39, TVP23B, DAZAP1, LDHD, POLR2K, ENSG00000267740, AC103591.3, METTL22, EIF4B, MKRN2, TMEM161A, DUS2, PTCD2, ENSG00000166848, PWP1, STX1A, MCTP2, ASXL1, PAGR1, NCK1, HECTD1, FCHSD2, RAB27A, CRTC3-AS1,
CLP1, RPS29, IGLV6-57, ENSG00000264538, B4GALT5, ST20, GTF3C2-AS2, AL137802.2, SCAF11, TBC1D19, WDR48, NKTR, CEMIP2, IFT38, POLH, ELF3, GLS, MALL, METTL14-DT, FRG1BP, ANKRD26, SPG21, SUMO1, ARL2BP, CYB561,
TRIP6, TEX9, EPHB6, NSMCE2, STX8, CMTR2, ENSG00000256646, SNHG16, ENSG00000237879, EMC1-AS1, DET1, ZFP36, RPL26, MARCHF9, ATPAF2, POLDIP3, ENSG00000253603, GCAT, TBCD, ENSG00000278901, ZNF830, FBXW5, TOMM6, CCDC59, MRPS33,
CCNL1, HVCN1, NOSIP, TTC9C, OSCAR, FENDRR, ABHD14A-ACY1, RPL26L1, ENSG00000251550, TOMM5, ENSG00000254692, SRSF1, MRPL9, MRPS11, DTL, LOC100996660, ZNF843, CAP1P2, KCTD20, EME1, QSOX1, MAB21L4, TRGV1, NDUFB9, RASGEF1A,
ANGPTL4, GNPNAT1, SOX6, ATG16L1, MPDU1-AS1, RMP24, SEC24C, TAOK1, CLK1, RAB3D, RBM12, ZNF17, CENPN, SSNA1, NAA38, GRPEL1, DUT, AC132872.1, CTNNA3, ODAD1, ARL6IP6, DNAAF11, ZSCAN22, SNAP47, PLCG1,
KLHL32, RPL13A, ZDHHC6, WASF2, ABCB7, ENSG00000254483, CSTF3, LURAP1L-AS1, SAT1-DT, IGHMBP2, INO80C, RNPEPL1, PRORP, DNM1L, RND3, GDAP1, ENSG00000257155, TRMT2A, DUS1L, ASF1A, ACER2, CHRNA5, ENSG00000159216, SNX30-DT, PSMC4,
ENSG00000188365, ATP10D, ENSG00000268858, FAM8A1, SEPTIN9, SDHC, GDF9, SNORD58B, H2BC11, ATR, B4GAT1-DT, STIM1, RNA5SP252, BDP1, RBM42, FBXO22, ARIH2, RMI1, WEE2-AS1, CCPG1, VCL, TRMU, ENSG00000258101, FOXRED1, INTS6,
ENO1, NRBF2, USP3-AS1, TNFRSF10D, SLC39A10, SLC39A3, HSD11B1L, GALE, ANAPC10, PBX1, MAPRE2, RNY3, ZNF687, SDHAP3, KCNQ2, GTF3C5, RC3H1, ENSG00000133961, UCA1, SDHD, PNPLA4, ATXN7L1, CYB5D2, TPI1, DLG2,
AL139412.1, ENSG00000272822, ILF3-DT, CEBPZ, SDHAF2, FAAH2, P2RX5, AAR2, POLR1G, METTL8, AC114488.3, DGKG, RPL29, ITGAV, ENSG00000265818, NCOA4, TIMM23B, RBM28, ARSD, FLJ33534, MYSM1, BUB3, HECW2, ERCC5, TARS1,
KBTBD6-DT, SEC61G-DT, CTNNB1, GHET1, MCCC1, WSB2, PXN-AS1, ENSG00000228782, BCL9, ENSG00000250299, CFAP96, RNU6-728P, SEPTIN10, MDC1, CNOT2, PTPA, FKTN-AS1, CDC42EP4, CDC40, PHLDA2, MMS19, UNC13B, NPW, RPF2, METTL2B,
VEGFA, ENSG00000186854, EI24, ENSG00000249540, CENPU, RPS10-NUDT3, RNA5SP218, SLC27A4, FZR1, ENSG00000229498, DHRS4-AS1, UNC93B1, USP8, OGFOD2, COX7A2, MPI, CASP8, MAMSTR, THUMPD3-AS1, RSL24D1, TMEM208, ACADM, TXNDC5, SULT2B1, EIF3J-DT,
CDH24, COMMD1, ASH1L, SERTAD3-AS1, AP3S2, CBX5, SEMA4B, GARRE1, PSMD3, ENSG00000233695, MIR4521, GTF2B, SGCB, ENSG00000283590, TBC1D8B, RBBP6, POLR1H, PPP1R15B, GALM, ENSG00000261348, ATG12, KIN, TFAP2E, CTDSPL, LNPEP,
ARL6IP1, GATA3, APEX1, THAP4, SUCLA2, DKK1, SLC35A2, RPEL1, KIAA0825, CD22, ABCD4, PPWD1, CORO1C, ZNF302, MRPL27, RNPEP, NCOA5, ETS1, CHMP1B, CSKMT, POLR2B, ENSG00000267986, RN7SL832P, UQCRB, TEX15,
SLC2A1, DNAH2, VTRNA1-2, TLL2, UBE2B, NOP58, LINC02280, LYPLAL1, THAP7-AS1, CIP2A, SSB, ZNF613, ALG8, ATXN3, LINC01547, NDUFAF7, CDH1, ENSG00000244513, FAR2P3, PHB2, NOC2L, ZKSCAN3, GNPDA2, SMG8, LANCL1,
MAPK15, PANK2, ZBTB38, AC015849.2, HRH1, SDF4, HMGN1, COMMD2, ENSG00000230731, HIPK1-AS1, CIDECP1, SLC35B1, PEMT, PRMT5-DT, MORF4L1, BUD23, NEURL4, DDX23, LIMK1, TPM1, MTREX, ZNF579, UGGT2, AP1G2, KNOP1,
WEE1, DNAH14, H3C1, NUP85, AL109811.4, SLC25A12, NCK1-DT, METTL23, LAMC2, LOC105372480, ENSG00000228801, ENSG00000254929, C1orf74, TSLIG3B, ENSG00000064489, RNA5SP19, FRG1, ANO6, OSBPL10, PPP1R8, CCDC163, HMGXB3, APMAP, MYL12A, DDX51,
SAE1, HIF1AN, ARHGAP27, SFPQ, SLC25A5, DRAM2, SOX2-OT, EIF3H, PDK2, ERC1, TEP1, INTS4, PRPF39, RNF223, ENSG00000272523, BCORL1, CCDC88A, MBNL1, RPL4, LTN1, HDAC11, GLUD1P2, TRAPPC8, LRRC41, EEF1AKMT1,
PEX12, HSH2D, AC005332.4, LINC01895, LPIN1, HLTF, AC100791.1, ENSG00000279306, PAAF1, KRT15, ENSG00000272645, ENSG00000280426, RAB5B, UBL7, MYNN, ITGB1-DT, RNF216P1, CASP7, OXSM, MT-TS2, ZNF184, CSNK2A1, AL118558.3, NICN1, ZBTB37,
WDR87, POMP, LINC00513, TSPAN17, UGDH, MED29, C10orf88, PTPN23, TUBGCP5, RPLP2, MAGOH, OXR1, CDC27, ENSG00000272921, TYMP, PRKG1-AS1, ITLN2, SCRIB, Z95114.4, KATNA1, IER5L, RPL22L1, LTBP1, RNF149, CROCCP2,
ENPP3, LENG9, SNAPC1, H4C5, NANP, HDAC4-AS1, ENSG00000255508, KIFBP, MRPL45, CENPL, VEZF1, ZNF25-DT, MIR3178, CHCHD5, BSG, STARD6, FBXO28, ARPC3, ZNF629, ETFA, SEC63, POP7, ZKSCAN4, PHF12, DDX39B-AS1,
BRI3, CDAN1, RNU6-826P, TMEM138, LINC01409, AC068831.6, ELMOD3, SRSF3, SLC30A5, LEKR1, CUEDC2, SCARNA2, DCBLD2, COQ3, PNO1, RNVU1-4, KRR1, DIMT1, COPS5, NDUFA5, ENSG00000226419, TMEM14A, HROB, MET, NCOR2,
LINC01600, PPP5D1P, CCDC127, AC068724.1, GOT2, EPC1-AS1, ENSG00000248503, BCAR3, CTSB, UBE3B, ENSG00000258653, FLT3LG, LYPD5, TLR3, RAB8A, SAP18, ODR4, HIKESHI, AP4B1, AC004771.4, HNRNPDL, HEXA-AS1, KIF3A, SPATA17, NDUFAF3,
SNX17, LRRC1, DNAAF3, KCTD1, MRPS18B, OTUD7B, EPHB3, ENSG00000260669, RPS13, EDAR, B2M, NKAPP1, ACTB, ATP6V1C1, TMEM203, POLR1F, DEPDC1, MINDY1, AL353708.1, CDC25B, RBMX, THAP5, CAPN10, RANBP1, UBOX5,
SNHG21, ZSCAN26, ZNF286A, DNAJB1, TK2, ZSCAN20, SMARCD2, ABHD16A, SUPT6H, PLAUR, SGSM2, MAD1L1, STAG3L5P, SF3B5, PAX8, ZBTB25, TLE2, TUT1, DERL1, WDR59, ST3GAL2, ENSG00000235354, DUT-AS1, SERPINB9, LOC102724087,
HOXB3, ENSG00000272162, SLC25A33, NUP88, ARV1, IFTAP, AC099508.1, CFAP20DC, PYCR1, H2AC13, LZTS2, DHRS13, UTP15, FAM168B, ENSG00000200084, AC007029.1, ENSG00000255966, DIAPH3, DISC1, BDKRB2, NUP107, NSRP1, MIR22HG, MDP1, PET100,
RASGRP3, SGSM1, GPATCH3, TRMT61B, FRS3, ACTR2, CENPQ, TSSC4, DDIT4, TBC1D13, ENSG00000237126, UBA3, DNAJB12, EIF2B5, INKA2, PUS10, KRT19, ENSG00000279637, PUM3, AC013394.1, HOXB7, MAK16, EXOSC10, ENSG00000274430, NFE2L1-DT,
HNRNPK, KIF1A, ZFAND3, EFEMP2, RNF121, HERPUD1, AHSA2P, SPRYD4, PTCD3, OXTR, CDC16, ENSG00000277108, MPLKIP, SDAD1, NEDD8-MDP1, BMS1P4-AGAP5, MPV17, C8orf44, SMARCC2, BORCS5, ATG4C, AC010333.3, TMEM222, EIF3D, PYCR2,
MYLIP, AC008572.1, RAB25, CCDC71, PPRC1, HLA-DMA, HERC3, DDX19B, MAT2A, NTAN1, RPS7, ZNF513, CMC1, TARDBP, KIF22, CENPW, USP40, ABHD14A, ENSG00000266904, HOMER3, THEM6, CKS2, ENSG00000236514, EIF3L, EIF4A1,
MEPCE, ZFYVE19, GARS1, SAMD4B, OXNAD1, ARL1, CD300LG, TNPO1, FAM66B, CAPN3, ROCK2, DRC4, TMEM209, C6orf89, TNS2, SAP30BP, HYAL2, TSG101, SPCS3, TMEM167B, ALG13, AC144836.1, HOXA13, VCPKMT, SLC4A1AP,
RBBP8, KDM3A, PRRC2A, LAMTOR1, PRPF4, TERF2, UBE2R2, POU2F3, BCKDK, PFDN2, TMEM169, AC005972.3, AL590787.1, CCDC194, R3HCC1, ACTN4, SLC25A26, EXOSC9, F2RL1, DCLRE1B, GATA3-AS1, BHLHE40, PCGF1, HARS2, RFC4,
RNU7-27P, CPLX2, NOP2, ANKRD13C-DT, CARD8, EIF3K, TOX4, ENSG00000223503, PLEKHB1, COQ9, ANKMY2, ERLIN1, PURB, RAB11FIP4, HARS1, VPS37B, PNRC1-DT, ENSG00000254699, SDC4, SMCO4, MAP4K1, DBP, HLA-E, PJVK, PPP2R1A,
DSTYK, WDR55, SP3, CKMT2-AS1, FMC1, NDUFAF5, SEPTIN7-DT, DUS4L, IFT56, DARS1-AS1, ENSG00000230185, RPS15, COBLL1, TRCR1, SUPV3L1, TAF3, SNORD118, KANSL1, WDR4, DECR1, FOXF1, ZNF205, TRAPPC6B, HNRNPH3, H2AC15,
LOC105372710, RNF224, MFF-DT, ABHD13, BANP, FAM133B, IQCK, AC015795.1, PTPRM, ENSG00000261067, TSTD3, EWSR1, SPRYD7, CIC, MAP2K7, BAG6, ZNF623, ORC2, EME2, HSPE1, RHOB, SAR1B, DPY19L4, PRSS22, ZNF566-AS1,
GTF3C3, RAB11FIP1, CBX3, GATB, CILK1, JUN, AP3B1, CSTF1, NOP16, ACP2, MTOR, EXOSC1, MIR193BHG, AC114956.1, LRSAM1, UPP1, RANBP10, MRPS27, P2RX6, ZNF749, TOMM7, SLC10A3, RPS27L, ABCA7, GPR137,
ZNF230, HAUS5, STX6, NUP205, METAP1, ITGB5, GCC2, AL355001.2, ENSG00000230061, PITHD1, FAM174A, TRAPPC2B, ZNF514, ENSG00000219993, C12orf76, MYL12-AS1, GNAL, NDUFV2-AS1, TNNT2, TECR, MT1E, ENSG00000186448, RUSF1, SERF2, PNRC2,
TMC1, ANKRD54, SHLD2, TSPYL2, INTS8, ENSG00000247324, PRO1804, TNRC18, PTDSS2, ENSG00000158747, ENSG00000205534, KXD1, MRPL30, OSER1, NHEJ1, RPL5, LOC124900275, MYL6B-AS1, RFC1, SNX11, CUEDC1, AC022613.2, GTF2A1-AS1, TATDN3, BCRP2,
GSE1, TM7SF2, ENSG00000226580, COX7C, CEP112, PLK4, PRKRIP1, ENSG00000256591, ZFAND1, ENSG00000267452, ENSG00000248161, ENSG00000228175, NDNF, ENSG00000228667, AHCTF1, GLMN, PLS1, EMC10, ENSG00000250770, CGB2, SLC7A5P1, PITRM1, PMPCA, CUTA, NAT10,
H4C11, SF3A3, SAMM50, HELZ, KRTAP2-4, ENSG00000248925, ABHD10, RDH13, MIR6853, PREPL, UBE2Q2P1, TMEM68, DDX39A, FTL, EXOC2, MNX1, ZNF860, SYNPO2, ENSG00000272741, ENSG00000272762, POLR1HASP, SCARNA16, MRPL35, ALKBH6, HMGB3P22,
SEPSECS, CDH13-AS2, EFCAB7, TCF7L2, CRADD, ABCC3, ST3GAL1, AL513211.1, ZFP14, PRPF6, NUDT9, SPRTN, MARCHF6-DT, WDR82, MTFR1, SMG7, UBE2O, ZNF264, SUCLG2, SH3TC2-DT, DDX3X, WDFY3-AS2, COMMD3, SPHK2, AP2M1,
SPINT2, PRRG2, CWF19L1, LINC01844, SELENOW, MCM5, SRSF7, ZNF446, VPS51P18, ATAD2, PSMD9, METTL27, AC005696.1, SP2, ENSG00000273654, ENSG00000267280, PLBD2, ACTR1A, UHRF2, CNBP, PGLS-DT, HNRNPH1, ENTREP1, GPBP1L1, PPP2R1B,
CDKL4, ADRM1, USF1, CALD1, ENSG00000249898, DNAJA2, C8orf33, RNU6-433P, RNF139-DT, CDC42, SLC25A42, E4F1, ENSG00000273432, POLB, SV2B, TRPM2, ENSG00000262633, ERMARD, ITGB3BP, ENSG00000216775, BATF2, ENSG00000262001, H1-4, ENSG00000232445, MYD88,
EEFSEC, ENSG00000188002, SMC6, TLN1, FAAP24, ENSG00000230098, TRMT5, AP001437.1, C18orf54, PAX8-AS1, ENSG00000158169, IBA57-DT, WASF1, GADD45B, DLD, RPL15, HBP1, RNU6ATAC19P, CXCL2, AGGF1, SRSF11, RWDD1, ENSG00000228432, MICB, KLK8,
CACFD1, WDFY3, GSTO2, RPS27A, RNU4-2, MOB4, BCAS4, NDUFB5, RPL7L1, DCLRE1A, IREB2, KLHL22, MBTPS2, YBX1, WDR75, CIAPIN1, NOX5, DPH5-DT, RSL1D1, LRAT, KCNN4, IDS, LINC01275, ANXA1, SIRT2,
ENSG00000245281, ENSG00000232104, NDFIP1, ENSG00000225511, SLC35D1, APBA1, ENSG00000204055, VRK1, ENSG00000256566, ENO1-AS1, RNU1-108P, TGS1, IFITM3, MRPL2, CHP1, DDX50, DHX29, CLTA, ENSG00000186301, CHMP4B, ENSG00000267001, PRKCH, G6PC3, MMS22L, BAK1,
SERPINC1, USP53, KPNB1, CDC42SE1, CTBP2, KLF2, CLN8, ZDHHC14, STXBP2, TFB2M, NAE1, AC067930.1, TMEM79, PDE6D, SNX16, SOS1, ERCC6L2-AS1, SNAPC5, LSM10, AC139530.1, PRSS30P, ARNT, ENSG00000279086, RNFT2, LRRC8A,
MLLT1, KNL1, DMGDH, RACK1, HNRNPC, NKIRAS1, FAHD1, REPS1, EPHA2, FBH1, ZNF195, FAM187A, ENSG00000227540, TM9SF4, VDAC2, GNB2, SMARCAD1-DT, ATP8B2, ENSG00000257129, MTO1, HEXIM2, ZNF189, IL18, GPAM, TXN,
HSPD1, CCP110, CCNB1, AL158835.2, USP16, APOLD1, H2AC11, LIMA1, TMEM105, KIAA0319, TCF25, ARHGAP1, RECQL5, SIK2, ENSG00000280440, ENSG00000263934, ZBTB4, MRPS23, AC008763.1, PRH1, ZNF180, ENY2, NARF, KHDC1, PLXDC1,
VPS13B, SDHB, FAM81A, FOSB, RPS2, PREX1, EFNB1, SNRPG, AHDC1, SNORD27, SNRPB, ENSG00000180385, CSRNP1, MAP4K3-DT, CNIH4, DLST, DCPH1, AL031432.3, ATP5PO, ITGA1, ZBED3, AC011815.1, COXFA4, SLC25A23, RNA5SP155,
PADI1, PDF, SF3B4, TUBA1A, PIDD1, FAUP4, PSMB7, WDR1, CDC25A, AC096920.1, LAMTOR3, MAFF, ENSG00000268133, BFAR, LYRM1, MIR4672, HCG27, PGGT1B, EMC8, GART, VWA7, NIFK-AS1, ANKRD28, FNTB, ALG2,
ZNF19, KDM5A, ENSG00000250115, ENSG00000268230, ENSG00000255045, NUS1, TRIM41, LAMTOR5-AS1, CDK3, RNF185, PRDX3, IL10RA, AC026191.1, ENSG00000260927, EMG1, ZSWIM6, IMPA1, ENSG00000247699, NME2, TOR1A, LUC7L2, CIT, SNRNP27, CLEC16A, PBK,
DNAJA1, ZFP36L2, PSPH, S100A1, SLC25A5-AS1, HECA, AL161756.1, EIF2AK3, CITED2, CCDC66, RPL21, MAML2, CAMLG, CNEP1R1, C8G, RPL35A, LOC105373888, NARS1, PNPO, LOC124904695, ZNF35, FBXO34-AS1, CHMP6, PMEL, ENSG00000277602,
NIP7, ZNF200, EML6, FGGY, TAOK3, ZNF611, SUDS3, BTAF1, KAT8, SNX10-AS1, ZCCHC8, MRPL16, TAS1R1, PNP, ENSG00000263293, MT-RNR1, C21orf91, NFE2L2, RBM19, LOC105370764, CDK5RAP2, RNVU1-31, UBE2D2, CSNK1G3, MYOM2,
AKAP1-DT, AC090844.2, ENSG00000262583, AP005137.2, SERP1, C1D, PARN, RNU6-1160P, RAD54L, PKN3, ENSG00000272663, RBM14-RBM4, SLC35A1, ATP5MC2, POR, SSBP1, NOCT, RPL12, RAB7A, RNF138, PRKCSH, CD2BP2, POLR3C, ANG, RPS5,
SLK, S100A16, SYNGAP1, LINC00652, COIL, CDON, SNHG17, ENSG00000263370, NAV2, AC087190.2, RPL37A-DT, RAD1

Factor: RNGTT (RNA guanylyltransferase and 5'-phosphatase)
